Set: PGD
Species: Homo sapiens
Database: Harmonizome dataset Pathway Commons Protein-Protein Interactions
Description: phosphogluconate dehydrogenase. 6-phosphogluconate dehydrogenase is the second dehydrogenase in the pentose phosphate shunt. Deficiency of this enzyme is generally asymptomatic, and the inheritance of this disorder is autosomal dominant. Hemolysis results from combined deficiency of 6-phosphogluconate dehydrogenase and 6-phosphogluconolactonase suggesting a synergism of the two enzymopathies. Several transcript variants encoding different isoforms have been found for this gene. [provided by RefSeq, Jan 2015] (NCBI Entrez Gene Database, 5226)
Link: http://www.ncbi.nlm.nih.gov/gene/5226
Set type: interacting protein
Association: protein-protein associations from low-throughput or high-throughput protein-protein interaction data
Measurement: association by data aggregation

Genes (882):
ABCA1, ABCA9, ABCB1, ABCF1, ABRA, ABT1, ACACA, ACACB, ACLY, ACOT9, ACTB, ACTC1, ADAMTS20, ADD3, ADNP, AGK, AGPAT1, AHNAK, AHNAK2, AHSA1, AIFM2, AIMP1, AIMP2, AJAP1, AKAP8,
ALB, ALDH7A1, ALDH9A1, ALDOA, ALPK3, ALYREF, ANGPT2, ANKAR, ANKFY1, ANLN, ANXA1, ANXA2, AP2A1, AP4B1, APEX1, API5, ARF6, ARFGAP1, ARG1, ARID4B, ARID5B, ARRB1, ASCC3, ASF1A, ASPH,
ATIC, ATM, ATP1A1, ATP5F1A, ATP5F1C, ATP5PO, ATP6V1D, ATP6V1G2, BAHCC1, BCLAF1, BICRA, BOLA2, BPNT1, BPTF, BRD10, BRWD1, BUB1, BYSL, C4A, CAB39, CACNA1G, CALB1, CALCOCO2, CALD1, CALM1,
CALU, CAPRIN1, CAVIN3, CBFB, CCAR1, CCDC124, CCM2L, CCT2, CCT3, CCT4, CCT5, CCT6A, CCT7, CDC26, CDC42EP1, CDC5L, CDIPT, CDK2, CDK4, CDK5RAP2, CDV3, CENPV, CEP170, CEP290, CEP55,
CFAP91, CFL1, CHAF1B, CHCHD1, CHORDC1, CIRBP, CKAP4, CKAP5, CKB, CKM, CKMT1A, CLEC11A, CLPB, CLSTN1, CNOT11, CNOT4, CNP, CNTN5, CNTNAP2, CPLX1, CPSF1, CPSF2, CPSF6, CPSF7, CRISPLD2,
CROCC, CSDE1, CSF1, CSMD2, CSNK2B, CTBP1, CTNND1, CTR9, CWF19L1, CYBA, CYP2U1, DACT1, DARS1, DAZAP1, DBR1, DCD, DDAH1, DDX1, DDX17, DDX18, DDX21, DDX24, DDX39B, DDX3X, DDX42,
DDX46, DDX47, DDX5, DDX51, DDX54, DDX55, DDX6, DENND3, DENND6B, DHRS2, DHX15, DHX16, DHX38, DHX58, DHX9, DIP2B, DIRAS2, DIS3, DKC1, DNAH1, DNAH8, DNAJA1, DNAJB12, DNAJC9, DNM1,
DPM1, DPY30, DPYSL2, DRC4, DRG1, DSG1, DSP, DTD1, DUS3L, DUSP15, DYNC1LI1, DYNLL1, DYNLRB1, ECH1, EEF1A1, EEF1E1, EEF2, EFTUD2, EHHADH, EIF2S1, EIF2S2, EIF2S3, EIF3A, EIF3B, EIF3C,
EIF3D, EIF3E, EIF3F, EIF3L, EIF4A1, EIF4B, EIF4E, EIF4G1, EIF4H, EIF5A, EIF5B, ELAVL1, ELFN1, ELL, EMD, EMG1, EML4, ENO3, EP400, EPC1, EPRS1, ERBIN, ERC2, ERP44, ESF1,
ETV3, ETV6, EWSR1, EXOC1, EXOC4, EXOSC1, EXOSC4, EXOSC6, FAF2, FAM117B, FANCM, FAR1, FARP1, FASTKD1, FASTKD2, FBL, FBXO2, FEN1, FERMT3, FH, FHOD1, FLG2, FLNA, FLNC, FN1,
FOSL2, FOXC2, FRMD6, FRMPD4, FSCN1, FUBP1, FUS, FXR1, FYCO1, FZD10, FZR1, G3BP1, G3BP2, G6PD, GABRR1, GAPDH, GBE1, GDI1, GDI2, GEMIN2, GEMIN4, GEMIN5, GFPT1, GLA, GNAI1,
GNAI3, GPC4, GPKOW, GPR158, GRB10, GRB7, GRWD1, GSK3B, GSTM1, GTF2B, GTF2E1, GTF2I, GTF3C4, GTPBP1, GTPBP10, GUF1, GUK1, H1-1, H1-10, H1-2, H1-5, H2AC4, H2AZ1, H2BC14, H3-3A,
H4C6, HADHA, HADHB, HARS1, HARS2, HBA2, HCFC2, HDLBP, HEXIM1, HEXIM2, HIRA, HIRIP3, HK1, HKDC1, HLA-B, HMGB1, HMGB2, HMGB3, HNF4A, HNRNPA0, HNRNPA1, HNRNPA2B1, HNRNPA3, HNRNPAB, HNRNPC,
HNRNPD, HNRNPDL, HNRNPF, HNRNPH1, HNRNPK, HNRNPL, HNRNPLL, HNRNPM, HNRNPR, HNRNPU, HOXA10, HOXB5, HRNR, HS2ST1, HSD17B4, HSDL2, HSP90AA1, HSPA5, HSPA6, HSPA8, HSPA9, HSPB1, IARS1, IGF2BP1, IGF2BP2,
IGF2BP3, IGHG1, IK, IKBKE, IL16, IL1B, ILF2, ILF3, IMMT, IMP3, IMPDH2, INSM1, IQCB1, IQGAP3, ISG15, ITGA11, ITGAL, JUN, KALRN, KANK2, KARS1, KCNG3, KHDRBS1, KHSRP, KIAA0319,
KIF12, KIF20B, KIF5B, KLF10, KMT2A, KPNA2, KRT4, KRT85, LARP1, LARS1, LBX2, LCN12, LDHA, LDHAL6A, LDHB, LGALS1, LGALS7B, LIMS1, LONP1, LOX, LPCAT2, LRP1B, LRPPRC, LRRC47, LRRC59,
LSM1, LSM14A, LSM2, LSM3, LSM6, LSM7, LTN1, LUC7L, LUC7L2, LUC7L3, LUZP1, MAG, MAGEB10, MAGI1, MAP1A, MAP1B, MAP3K1, MAP3K5, MAP3K7, MAP4, MAP4K4, MAP7D1, MAPRE1, MARCKS, MARS1,
MAST4, MATN4, MATR3, MAX, MCF2L2, MCM3, MCM4, MCM5, MCTP2, MDH1, ME2, MED12L, METTL1, MFHAS1, MIB1, MICU1, MIDEAS, MOGS, MPHOSPH10, MRGBP, MRM1, MRPL14, MRPL16, MRPS12, MRTFA,
MSR1, MTDH, MTREX, MTRF1, MUC3A, MUC5AC, MYBBP1A, MYC, MYG1, MYH9, MYO18A, MYO1C, MYO1D, NAA38, NAIP, NAP1L1, NARS1, NARS2, NAV3, NCOR1, NCOR2, NDRG1, NEDD8, NEFM, NELFA,
NELFB, NELFCD, NFIL3, NME1, NME2, NMT1, NOC4L, NOLC1, NOMO2, NONO, NOP56, NOP9, NPC1L1, NPR1, NPTX2, NRDC, NSUN2, NUCLEOLIN, NUDT21, NUDT3, NUP188, NUP98, NXF1, OBSCN, OPHN1,
OTUD4, OXCT1, P4HB, PABPN1, PADI2, PAFAH1B1, PALD1, PBXIP1, PCBP1, PCBP2, PCP4, PCP4L1, PDHA2, PDIA3, PDLIM4, PDS5B, PEA15, PEBP1, PECR, PEG10, PEG3, PES1, PFDN2, PGAM1, PGK1,
PHF20, PHF6, PIP, PIP4K2A, PITX2, PKLR, PKM, PLA2G4A, PLEKHH1, PLK1, PLOD1, PLOD2, PML, POLG, POLR1C, POLR2B, POLR2C, POLR2E, POLR3A, POLR3C, POLR3D, POLRMT, POP1, POP4, POP5,
PPA2, PPIP5K2, PPP1CA, PPP1R10, PPP2R3B, PPP3R1, PRDX1, PREX2, PRG4, PRKAB1, PRKAR1B, PRKCI, PRKDC, PRMT1, PRP4K, PRPF19, PRPF31, PRPF6, PRPF8, PRR11, PRRC2A, PSMA1, PSMA2, PSMA3, PSMA4,
PSMA5, PSMA6, PSMA7, PSMB1, PSMB2, PSMB3, PSMB5, PSMB6, PSMB7, PSMC1, PSMD2, PSPC1, PTBP1, PTPN11, PUF60, PUS1, PUS7, QARS, QDPR, QPCTL, RAB11FIP5, RAB14, RAB1A, RAB35, RAB3C,
RAD50, RAG1, RALGAPA1, RARS1, RBFA, RBFOX2, RBM10, RBM12, RBM14, RBM3, RBM39, RBM42, RBMX, RCC1, RCN2, RFC1, RFX7, RIMS2, RNH1, RNMT, RPL17, RPL22, RPL23, RPL23A, RPL24,
RPL26, RPL26L1, RPL27A, RPL3, RPL31, RPL35, RPL38, RPL5, RPL8, RPN1, RPP30, RPP38, RPRD2, RPS10, RPS11, RPS12, RPS13, RPS14, RPS15A, RPS16, RPS17, RPS18, RPS2, RPS21, RPS23,
RPS24, RPS25, RPS26, RPS27L, RPS28, RPS29, RPS3, RPS3A, RPS4X, RPS4Y1, RPS6, RPS6KA1, RPS7, RPS8, RPS9, RRBP1, RRM1, RRP12, RRP1B, RSL1D1, RTCA, RTCB, RTRAF, RUNX1, RUNX2,
RUVBL1, RXRB, SACS, SAMD9L, SART1, SBNO2, SCAF4, SDF4, SDHA, SEC11C, SEC16A, SERBP1, SERPINH1, SETX, SF3A1, SF3A3, SF3B1, SF3B2, SF3B3, SF3B5, SFPQ, SGO2, SGPL1, SH3BGRL2, SH3RF1,
SHANK2, SHE, SIPA1L3, SKP1, SLC25A10, SLC25A3, SLC5A3, SLIRP, SMARCA5, SMARCC1, SMC6, SMN2, SMTN, SMU1, SMURF2, SMYD4, SND1, SNRNP200, SNRNP70, SNRPA, SNRPA1, SNRPB2, SNRPC, SNRPD1, SNRPD2,
SNRPD3, SNRPE, SNRPF, SNX19, SORD, SPATA24, SPATA31H1, SPATS2L, SQOR, SREK1, SRP14, SRP9, SRPRA, SRRT, SRSF1, SRSF11, SRSF2, SRSF3, SRSF4, SRSF5, SRSF6, SRSF7, SRSF9, SSB, SSBP1,
ST6GALNAC6, STRAP, STXBP1, SUB1, SUCLG1, SUCLG2, SUMO1, SUMO2, SUPV3L1, SVOPL, SYN2, SYNCRIP, SYNE1, TAF15, TAF2, TARDBP, TARS2, TBL2, TCEA1, TCP1, TDG, TENM2, TERF1, TEX2, TFAM,
TFB2M, TFPI, TGM2, THBS1, THOP1, THRAP3, THUMPD1, TIA1, TIAL1, TJP1, TJP2, TMEM131L, TMEM214, TMPRSS11A, TNFRSF18, TNPO1, TNR, TNS2, TOP1, TOX4, TPH1, TPI1, TPP1, TRABD2A, TRAF6,
TRAK1, TRAP1, TRIM21, TRIM25, TRIM28, TRMT112, TRMT2A, TRMT6, TRMT61A, TRPM1, TRRAP, TSLIG3A, TSLIG3B, TSN, TSR1, TUBA1A, TUBA1B, TUBA1C, TUBA4A, TUBA4B, TUBB, TUBB2A, TUBB3, TUBB4B, TUBB6,
TUBB8, TUFM, TWF2, TXN, TXNDC5, U2AF1, U2AF2, U2SURP, UBA1, UBA52, UBAP2L, UBC, UBE2K, UBE2V1, UBE3B, UBTF, UCHL1, UHRF1, UQCRFS1, USP10, USP36, USP39, USP48, USP7, USPL1,
VAMP2, VARS2, WDFY3, WIPF1, WWOX, XKRX, XPOT, XRCC5, XRCC6, XRN2, XYLT1, YAF2, YBX1, YWHAB, YWHAG, YWHAQ, ZBTB18, ZBTB40, ZC3H15, ZC3H18, ZC3H4, ZC3H7B, ZC3HAV1, ZFHX3, ZNF106,
ZNF354B, ZNF541, ZNF586, ZNF703, ZNF740, ZNF787, ZZEF1
